Organism: Mus musculus
Source: Gene Ontology annotations
Aspect: biological process
Evidence codes: IDA direct assay; IEA electronic annotation; ISO sequence orthology; ISS sequence or structural similarity

Genes annotated directly (6):
- Ccna2 (cyclin A2): involved in, IEA
- Edn1 (endothelin 1): involved in, IDA (occurs in ovary) PMID:19111534
- Ednra (endothelin receptor type A): involved in, IDA (occurs in ovary) PMID:19111534
- Lhcgr (luteinizing hormone/choriogonadotropin receptor): involved in, ISS; IEA; ISO
- Star (steroidogenic acute regulatory protein): involved in, IEA
- Top1 (topoisomerase (DNA) I): involved in, IEA

GO term: cellular response to luteinizing hormone stimulus
Any process that results in a change in state or activity of a cell (in terms of movement, secretion, enzyme production, gene expression, etc.) as a result of a luteinizing hormone stimulus.
Identifier: GO:0071373
Parent terms: is a response to luteinizing hormone; is a cellular response to gonadotropin stimulus; is a cellular response to peptide hormone stimulus
